adenosine
Homo sapiens, Harmonizome dataset GeneRIF Biological Term Annotations

A ribonucleoside composed of a molecule of adenine attached to a ribofuranose moiety via a beta-N(9)-glycosidic bond. (Chemical Entities of Biological Interest Ontology, CHEBI_16335)

Set type: biological term
Association: gene-biological term associations from literature-supported statements describing functions of genes
Measurement: association by literature curation

Genes (196):
ABCA1, ABCB4, ABCC6, ABCG2, ACP3, ADA, ADA2, ADAR, ADARB1, ADK, ADORA1, ADORA2A, ADORA2B, ADORA3, ADRA2B, ADRB2, AKAP9, ALK, ALPL, AMPD1, ANXA5, APP, AQP8, AQP9, AR,
ASIC3, ATM, ATP7B, ATRX, AURKA, AVPR2, BCL2L1, BID, BIRC3, C1GALT1C1, CALCA, CASC3, CASP3, CASP9, CCN2, CCR7, CD38, CD4, CDA, CDK5, CFTR, CREB1, CREM, CSTA, CTLA4,
CTNNB1, CXCL12, CXCL8, CXCR4, CYBA, CYBB, CYP27A1, CYP2C19, DCK, DIABLO, DPP4, DRD2, EIF4A3, ENPP1, ENTPD1, EP300, EPAS1, ERBB4, ESR1, F3, FGF7, FLI1, FLT1, FOXO3, FOXP3,
FTO, G6PD, GABRA1, GCG, GHSR, GNAI3, GNAL, GPHA2, HAS2, HIF1A, HINT1, HLA-G, HMGCL, HMOX1, HRH4, HTT, IFNA1, IFNA2, IFNG, IL10, IL11, IL19, IL1B, IL2RA, IL4,
IL6, ITGA2B, ITGB3, JAK2, KCNN4, KCNQ1, KIF11, KITLG, MAGOH, MAPDA, MAPK1, MAPT, MIR150, MIR15A, MIR16-1, MIR214, MMP1, MMP9, MSH6, MTHFD1L, MUC2, NEIL1, NFKB1, NFKBIA, NPY,
NT5E, OXGR1, P2RX1, P2RX3, P2RX5, P2RX7, P2RY1, P2RY12, P2RY2, PALB2, PARN, PDE4D, PFN1, PKD1, PLAT, PON1, PRKAB1, PRKACA, PRKACB, PTGER2, PTGER4, RAD51, RAG1, RAG2, RALBP1,
RAP1B, RAPGEF3, RBM8A, RELA, RIGI, RPA2, RXFP1, SF3B6, SLC25A42, SLC28A2, SLC28A3, SLC29A1, SLC29A2, SLC29A4, SMN1, SMN2, SNCA, SOD1, SP1, SRC, SRRM1, SSTR2, STAT3, STIM1, SULT1A1,
SUMO1, TAP1, TAP2, TGFB1, TGM2, TGS1, TLR8, TNF, TP53, TP63, TPK1, TRPM2, TSHR, TXNIP, UGT1A1, VEGFA, VWF, WNT1, XDH, YAP1, YY1
